GO term: protein localization to microtubule
Species: Saccharomyces cerevisiae S288C
Database: Gene Ontology annotations
Description: A process in which a protein is transported to, or maintained at, a microtubule.
Identifier: GO:0035372
Synonyms: protein localisation to microtubule
Parent terms: is a protein localization to microtubule cytoskeleton
Child terms with annotated genes: protein localization to spindle microtubule (1); protein localization to microtubule end (1)
Aspect: biological process
Evidence codes: IBA biological aspect of ancestor; IEA electronic annotation

Genes annotated directly (1):
- BIM1 (microtubule-binding protein BIM1): involved in, IBA; IEA

Further genes annotated to more specific terms (1):
CDC28
